lipoprotein lipid oxidation
Rattus norvegicus, Gene Ontology annotations

The modification of a lipoprotein by oxidation of the lipid group.

Identifier: GO:0034439
Parent terms: is a lipid oxidation; is a lipoprotein oxidation
Aspect: biological process
Evidence codes: IEA electronic annotation; ISO sequence orthology

Genes annotated directly (1):
- Samd1 (sterile alpha motif domain containing 1): involved in, IEA; ISO
